Gene list: N-Methyl-3,4-methylenedioxyamphetamine
Species: Homo sapiens
Database: Harmonizome dataset CTD Gene-Chemical Interactions
Link: http://ctdbase.org/detail.go?type=chem&acc=D018817
Set type: chemical
Association: gene-chemical associations by manual literature curation
Measurement: association by literature curation

Genes (42):
LEP, ITGAM, NPY, MAPK3, BCL2L11, GFAP, CHRNB2, AIFM1, ABCB1, BID, CYP1A2, SOD1, GABRA1, F3, NPPA, GJA1, CHRNA4, MAPK1, ALDH2, BBC3, GSK3B, GHRL, FOS, NOS1, CASP3,
CASP8, COMT, NR1I2, CYP2D6, CDH2, CAT, HTR2A, SLC16A1, BAK1, TNF, CYP3A4, BAX, SLC6A4, GABRB2, CHRNA7, DRD2, GABRG2
